# cellular morphology: abnormal (sirolimus)

Organism: Saccharomyces cerevisiae S288C
Source: Saccharomyces Genome Database phenotype annotations

Genes whose perturbation gives this phenotype (1):
- END3 (End3p): null, classical genetics, severe cell morphology defect in the null mutant during rapamycin-induced starvation, including many PMID:35101986

Parent terms: is a cellular morphology: abnormal
